Organism: Homo sapiens
Source: Enrichr library Jensen COMPARTMENTS
Set type: proteins located in a subcellular compartment
Resource: http://compartments.jensenlab.org/

Genes (54):
- ADORA3 (adenosine A3 receptor)
- ALB (albumin)
- BLNK (B cell linker)
- C4B (complement C4B (Chido/Rodgers blood group))
- CCL2 (C-C motif chemokine ligand 2)
- CCL3 (C-C motif chemokine ligand 3)
- CCL4L1 (C-C motif chemokine ligand 4 like 1)
- CCL5 (C-C motif chemokine ligand 5)
- CCR2 (C-C motif chemokine receptor 2)
- CD19 (CD19 molecule)
- CD2 (CD2 molecule)
- CD209 (CD209 molecule)
- CD33 (CD33 molecule)
- CD38 (CD38 molecule)
- CD40 (CD40 molecule)
- CD40LG (CD40 ligand)
- CD58 (CD58 molecule)
- CD63 (CD63 molecule)
- CD79A (CD79a molecule)
- CD79B (CD79b molecule)
- CD9 (CD9 molecule)
- CLC (Charcot-Leyden crystal galectin)
- CMA1 (chymase 1)
- CSF2 (colony stimulating factor 2)
- DUOX2 (dual oxidase 2)
- ENPP3 (ectonucleotide pyrophosphatase/phosphodiesterase 3)
- EPX (eosinophil peroxidase)
- FCER1A (Fc epsilon receptor Ia)
- FCER2 (Fc epsilon receptor II)
- FCGR2B (Fc gamma receptor IIb)
- GHITM (growth hormone inducible transmembrane protein)
- HDX (highly divergent homeobox)
- ID2 (inhibitor of DNA binding 2)
- IL13 (interleukin 13)
- IL2 (interleukin 2)
- IL33 (interleukin 33)
- IL3RA (interleukin 3 receptor subunit alpha)
- IL4 (interleukin 4)
- IL4R (interleukin 4 receptor)
- IL5 (interleukin 5)
- IL6 (interleukin 6)
- IRF4 (interferon regulatory factor 4)
- KIT (KIT proto-oncogene, receptor tyrosine kinase)
- KITLG (KIT ligand)
- NOX3 (NADPH oxidase 3)
- NPTN (neuroplastin)
- PTPRC (protein tyrosine phosphatase receptor type C)
- RNASE3 (ribonuclease A family member 3)
- RXRA (retinoid X receptor alpha)
- SMU1 (SMU1 DNA replication regulator and spliceosomal factor)
- SYK (spleen associated tyrosine kinase)
- TLR1 (toll like receptor 1)
- TNFAIP3 (TNF alpha induced protein 3)
- TPT1 (tumor protein, translationally-controlled 1)

Gene list: IgE B cell receptor complex
